Organism: Schizosaccharomyces pombe
Source: PomBase single-locus phenotype annotations

Genes whose perturbation gives this phenotype (2):
- lcf2 (long-chain-fatty-acid-CoA ligase): lcf2delta (deletion, Enzyme assay data) PMID:18071249
- lcf1 (long-chain-fatty-acid-CoA ligase Lcf1): lcf1delta (deletion, Enzyme assay data) PMID:12684881; lcf1delta (deletion, Enzyme assay data) PMID:18071249

Phenotype: decreased myristoyl-CoA ligase activity
A molecular function phenotype in which the observed rate of myristoyl-CoA ligase activity is decreased.
Identifier: FYPO:0001304
Synonyms: reduced myristoyl-CoA ligase activity
Parent terms: is a decreased catalytic activity; is a abnormal myristoyl-CoA ligase activity
